Organism: Homo sapiens
Source: Gene Ontology annotations
Aspect: molecular function
Evidence codes: IDA direct assay; IEA electronic annotation; ISS sequence or structural similarity

Genes annotated directly (2):
- PTCH1 (patched 1): enables, IDA (has input cholesterol; part of negative regulation of smoothened signaling pathway) PMID:31548691; IDA (has input cholesterol; part of negative regulation of smoothened signaling pathway) PMID:37611095; IEA
- PTCH2 (patched 2): enables, ISS (part of negative regulation of smoothened signaling pathway; occurs in non-motile cilium membrane)

Further genes annotated to more specific terms (57):
ABCA1, ABCA12, ABCA2, ABCA3, ABCA4, ABCA7, ABCB1, ABCB4, ABCG1, ANO3, ANO4, ANO6, ANO7, ANO9, ATG9A, ATG9B, ATP10A, ATP10B, ATP10D, ATP11A, ATP11B, ATP11C, ATP8A1, ATP8A2, ATP8B1,
ATP8B2, ATP8B3, ATP8B4, ATP9A, ATP9B, CDC50A, CDC50B, CLPTM1L, MFSD2A, MFSD2B, PCTP, PITPNA, PITPNB, PITPNM1, PITPNM2, PLSCR1, PLSCR2, PLSCR3, PLSCR4, PLSCR5, RFT1, SERINC2, SERINC3, SERINC5, SPNS2,
TMEM41B, TMEM63B, VDAC2, VMP1, XKR4, XKR8, XKR9

GO term: intramembrane lipid carrier activity
Enables the transport of a lipid from a region of a membrane to a different region on the same membrane.
Identifier: GO:0140303
Parent terms: is a transporter activity; is a lipid carrier activity
Child terms with annotated genes: phosphatidylcholine intramembrane carrier activity (15); phospholipid scramblase activity (23); sphingolipid intramembrane carrier activity (8); ATPase-coupled intramembrane lipid carrier activity (27)
